Phenotype: Double orifice mitral valve
Species: Homo sapiens
Database: Human Phenotype Ontology gene annotations
Description: The left atrio-ventricular connection consists of two anatomically distinct orifices separated by accessory fibrous tissue.
Identifier: HP:0011568
Parent terms: is a Abnormal mitral valve morphology

Genes with this phenotype in their diseases (1):
- AMOTL1 (angiomotin like 1): craniofaciocardiohepatic syndrome (OMIM:621192, 1/1)
